GO term: thromboxane A2 receptor binding
Species: Mus musculus
Database: Gene Ontology annotations
Description: Binding to a thromboxane A2 receptor.
Identifier: GO:0031870
Synonyms: prostanoid TP receptor binding
Parent terms: is a prostanoid receptor binding
Aspect: molecular function
Evidence codes: IBA biological aspect of ancestor; IEA electronic annotation; ISO sequence orthology

Genes annotated directly (1):
- Rpgrip1l (Rpgrip1-like): enables, IBA; IEA; ISO
